# C-C chemokine binding

Organism: Mus musculus
Source: Gene Ontology annotations
Aspect: molecular function
Evidence codes: IBA biological aspect of ancestor; IDA direct assay; IEA electronic annotation; IPI physical interaction; ISO sequence orthology

Binding to a C-C chemokine; C-C chemokines do not have an amino acid between the first two cysteines of the characteristic four-cysteine motif.

Genes annotated directly (10):
- Ackr1 (atypical chemokine receptor 1): enables, ISO
- Ackr2 (atypical chemokine receptor 2): enables, IPI with UniProtKB:P13501 PMID:9139699; IBA
- Ackr5 (atypical chemokine receptor 5): enables, IDA PMID:37554323; ISO
- Ccr1 (C-C motif chemokine receptor 1): enables, IEA; ISO
- Ccr1l1 (C-C motif chemokine receptor 1 like 1): enables, ISO
- Ccr3 (C-C motif chemokine receptor 3): enables, IPI with UniProtKB:Q9Y4X3 PMID:12538707; IBA; IEA; ISO
- Ccr5 (C-C motif chemokine receptor 5): enables, IPI with UniProtKB:P13501 PMID:9139699; IEA; ISO
- Ccr6 (C-C motif chemokine receptor 6): enables, IDA PMID:20068036; IBA; IEA; ISO
- Cxcr4 (C-X-C motif chemokine receptor 4): enables, IBA; ISO
- Zfp36 (zinc finger protein 36): enables, IEA; ISO

Genes annotated directly: enables, IBA (14):
- Cx3cr1 (C-X3-C motif chemokine receptor 1)
- Ccr8 (C-C motif chemokine receptor 8)
- Ccr9 (C-C motif chemokine receptor 9)
- Ackr3 (atypical chemokine receptor 3)
- Ccrl2 (C-C motif chemokine receptor-like 2)
- Ccr10 (C-C motif chemokine receptor 10)
- Cxcr3 (C-X-C motif chemokine receptor 3)
- Ccr4 (C-C motif chemokine receptor 4)
- Ackr4 (atypical chemokine receptor 4)
- Xcr1 (chemokine (C motif) receptor 1)
- Cxcr1 (C-X-C motif chemokine receptor 1)
- Cxcr6 (C-X-C motif chemokine receptor 6)
- Cxcr2 (C-X-C motif chemokine receptor 2)
- Cxcr5 (C-X-C motif chemokine receptor 5)

Further genes annotated to more specific terms (2):
Ccr2, Ccr7

Identifier: GO:0019957
Parent terms: is a chemokine binding
Child terms with annotated genes: chemokine (C-C motif) ligand 2 binding (1); chemokine (C-C motif) ligand 12 binding (1); chemokine (C-C motif) ligand 7 binding (3); chemokine (C-C motif) ligand 19 binding (1); chemokine (C-C motif) ligand 21 binding (1); chemokine (C-C motif) ligand 5 binding (4)
